Organism: Macaca mulatta
Source: Gene Ontology annotations
Aspect: biological process
Evidence codes: IBA biological aspect of ancestor; IEA electronic annotation

Genes annotated directly (6):
- ABHD12 (abhydrolase domain containing 12, lysophospholipase): involved in, IEA; IBA
- ABHD12B (abhydrolase domain containing 12B): involved in, IBA
- ABHD16A (abhydrolase domain containing 16A, phospholipase): involved in, IBA; IEA
- ABHD16B (abhydrolase domain containing 16B): involved in, IBA
- ABHD6 (abhydrolase domain containing 6, acylglycerol lipase): involved in, IEA
- MGLL (monoglyceride lipase): involved in, IEA

GO term: monoacylglycerol catabolic process
The chemical reactions and pathways resulting in the breakdown of monoacylglycerol, any ester of glycerol in which any one of its hydroxyl groups has been acylated with a fatty acid, the other being non-esterified.
Identifier: GO:0052651
Synonyms: monoacylglycerol breakdown; monoacylglycerol catabolism; monoacylglycerol degradation
Parent terms: is a monoacylglycerol metabolic process; is a acylglycerol catabolic process
